Organism: Mus musculus
Source: Enrichr library miRTarBase 2017
Set type: experimentally supported targets of a microRNA
Resource: http://mirtarbase.mbc.nctu.edu.tw/

Genes (26):
- Trim2 (tripartite motif-containing 2)
- B2m (beta-2 microglobulin)
- Septin8 (septin 8)
- Psd2 (pleckstrin and Sec7 domain containing 2)
- Iws1 (IWS1, SUPT6 interacting protein)
- Dcaf10 (DDB1 and CUL4 associated factor 10)
- Ndufaf4 (NADH:ubiquinone oxidoreductase complex assembly factor 4)
- Etv3 (ets variant 3)
- C2ORF80
- Zfp322a (zinc finger protein 322A)
- Pax3 (paired box 3)
- Tshz3 (teashirt zinc finger family member 3)
- Frmpd4 (FERM and PDZ domain containing 4)
- Klhl24 (kelch-like 24)
- Phc3 (polyhomeotic 3)
- Myo7a (myosin VIIA)
- Ttbk2 (tau tubulin kinase 2)
- Pten (phosphatase and tensin homolog)
- Rbbp9 (retinoblastoma binding protein 9, serine hydrolase)
- ZNF546
- Dmtn (dematin actin binding protein)
- Slc12a2 (solute carrier family 12, member 2)
- Asxl2 (ASXL transcriptional regulator 2)
- Memo1 (mediator of cell motility 1)
- Nufip2 (nuclear FMR1 interacting protein 2)
- Cirsr (corepressor of RBPJ and splicing regulator)

Gene list: mmu-miR-568
